node of Ranvier
Gallus gallus, Gene Ontology annotations

An axon part that is a gap in the myelin where voltage-gated sodium channels cluster and saltatory conduction is executed.

Identifier: GO:0033268
Parent terms: is a cellular anatomical structure; part of main axon
Aspect: cellular component
Evidence codes: IEA electronic annotation

Genes annotated directly: located in, IEA (4):
CNTN2 DLG1 MYOC KCNQ3
